Organism: Rattus norvegicus
Source: Gene Ontology annotations
Aspect: molecular function
Evidence codes: IBA biological aspect of ancestor; IDA direct assay; IEA electronic annotation; ISO sequence orthology

Genes annotated directly (4):
- Cyp24a1 (cytochrome P450, family 24, subfamily a, polypeptide 1): enables, IDA PMID:25727742; IEA; ISO
- Cyp27a1 (cytochrome P450, family 27, subfamily a, polypeptide 1): enables, IDA PMID:2175615; IBA; ISO
- Cyp2r1 (cytochrome P450, family 2, subfamily r, polypeptide 1): enables, IEA; ISO
- Cyp3a2 (cytochrome P450, family 3, subfamily a, polypeptide 2): enables, ISO

GO term: vitamin D 25-hydroxylase activity
Catalysis of the reaction: calciol (vitamin D3) + reduced [NADPH--hemoprotein reductase] + O2 = calcidiol + oxidized [NADPH--hemoprotein reductase] + H2O + H+.
Identifier: GO:0030343
Synonyms: cholecalciferol 25-hydroxylase activity; vitamin D3 25-hydroxylase activity
Parent terms: is a steroid hydroxylase activity
